Organism: Homo sapiens
Source: ChEA3 tissue library, urinary
Content: genes co-expressed with the factor in samples of this tissue

Co-expressed genes (300):
FSD2, ZNF570, ZNF546, ZNF829, ZNF345, ZNF230, ZNF268, CTD-2026D20.3, FRRS1L, RABGGTB, THAP6, ZNF283, ZNF234, ZNF765, ZNF891, ZNF383, ZNF382, ZNF8, FAAP24, DNAL1, LRIG2, ZNF714, SUZ12P1, ZNF568, CEP41,
AC010522.1, TTC5, DFFB, LRP2BP, ZNF483, NEK8, EFCAB11, FLJ42102, SCAND2P, SCIMP, LINC02210, SCAI, AP4S1, MTPAP, COG8, ZNF790, ZNF273, MDS2, PABIR3, PIGL, ZNF716, RPS6KA5, ZBTB8A, ZBTB8B, ASB18,
LRRD1, MTO1, OAZ3, ZNF793, ZNF674, ZNF286B, CTD-2006C1.13, ZNF70, ARL17B, ZNF850, MPLKIP, BMS1P1, MORN3, OPRD1, ZNF605, RBM28, ZFP82, LETM2, ZNF620, C2orf92, ZNF599, MAPKAPK5, AGO3, ARHGAP11B, RP11-226E21.4,
GOSR1, ZNF766, DUSP28, ZNF431, CHST12, METTL6, ZNF557, SLC60A2, FAM227A, LRCH3, FAM221B, TAF8, GTF2H2, LRRC37A3, ZNF169, NKAP, ZNF99, CACNA1A, IRGQ, VENTXP4, NRDE2, AC156455.2, CTD-3006G17.2, TRAPPC2, KCNJ14,
RP11-210K20.6, AMER3, METTL16, ZNF548, DDTP1, INPP5B, LRRC74BNL, RP11-52B19.10, ZBTB25, ZNF567, C17orf75, PTBP2, ST3GAL2, RSPH10B2, ZNF549, ODCP, HINFP, TAS2R4, GUSBP2, TOR1AIP2, AC025335.1, ALG14, YIPF4, TMEM191C, RPAIN,
AL354828.1, USP8, CTRC, TSLIG3C, RP11-1016B18.1, MPV17L, TYW5, FCF1, ZNF20, MITD1, AMD1P4, P2RX5-TAX1BP3, DUSP19, C5AR2, ATP6V0A2, SPATA21, ZNF397, CA5A, CA6, DNAAF1, FDXACB1, BCAS4, ZNF264, UBE2Q2P2, DZANK1,
TNFRSF13C, AC105339.1, SYNPO2L, NOL9, TIMM23B, ZNF675, SMG1P7, NEK5, MOCS3, ZNF583, TCEANC2, CIBAR1P2, TMEM266, FAM221A, RP11-286N22.8, CLVS1, ZNF492, ZNF90P3, NCBP3, IRGM, TUBGCP4, TRIM72, RAD9B, NSRP1, ZNF445,
SIGLEC10, CSF2RA, ZNF844, PUS1, FER1L5, ITGB1BP2, IBA57, ZNF713, IZUMO1, DRAXIN, RSPH10B, AC111200.2, MARK2P6, ZNF75A, AL360294.1, TMEM67, RP11-586D19.1, ZNF726, CNBD2, C1orf167, AC016712.1, AC074019.2, TMEM170A, RAD51D, SSTR2,
PDCD6IPP2, SLC25A16, ZFP30, EXOSC6, A1BG, C3orf62, DRC8, MKRN9P, PSMG4, FBXL18, ZNF17, ABCB9, TM2D1, RPP14, GFI1B, PTGES3L, CRX, GPR82, TLCD2, SLC19A4P, HAUS3, PDE12, PRR27, RP5-859M6.1, VENTX,
FBXL20, SLC35E3, RP11-270M14.1, GPN2, SVOP, GTF2IRD2, C19orf44, TSPAN10, IZUMO2, ORC6, ZNF490, GABPB2, AL049794.1, PHLPP2, MED28, SEPTIN7P2, CHST6, SHF, SBF2, ZNF639, RP11-444E17.6, ARIH2, UBXN2A, PSTK, METTL2B,
PSPN, SPN, TMEM161B, EP400P1, PAAF1, BEND2, DNAJC24, MSS51, ADGRD2, MPIG6B, CEP43, CCL16, CTD-2521M24.4, TRMT10B, LAT2, FCAR, PCBD2, GMEB1, IFT20, DPH6, BTN2A3P, GPALPP1, RBM48, ART3, ZNF329,
ING5, RP13-130D24.1, WBP2NL, TRIM59, ZNF774, BMPR1A, CHFR, DNAJC5B, MRPS17P1, AP006285.1, AP006285.2, GEMIN6, ZNF19, UQCRHL, SCO1, SPRYD4, SLC68A1, ATG10, NT5DC3, PTCD2, ZNF835, CEP83, ZNF529, DCLRE1C, ZNF26

Transcription factor: ZNF566 (zinc finger protein 566)
